POLD1
Homo sapiens, miEAA, miRTarBase mature

microRNAs (6):
- hsa-let-7e-5p
- hsa-miR-1-3p
- hsa-miR-193b-3p
- hsa-miR-24-3p
- hsa-miR-324-5p
- hsa-miR-34a-5p
